# alveolar secondary septum development

Organism: Rattus norvegicus
Source: Gene Ontology annotations
Aspect: biological process
Evidence codes: ISO sequence orthology

The progression of a secondary alveolar septum over time, from its formation to the mature structure. A secondary alveolar septum is a specialized epithelium that subdivides the initial saccule.

Genes annotated directly: acts upstream of or within, ISO (4):
Fosl2 Foxa1 Fgfr3 Fgfr4

Identifier: GO:0061144
Parent terms: is a lung epithelium development; part of lung saccule development
